Organism: Rattus norvegicus
Source: Alliance of Genome Resources disease annotations
Evidence codes: IEA electronic annotation

Associated genes (3):
- Ada (adenosine deaminase): marker via orthology, IEA based on ADA (Hsa)
- Mbl2 (mannose binding lectin 2): marker via orthology, IEA based on MBL2 (Hsa)
- Tlr5 (toll-like receptor 5): implicated via orthology, IEA based on TLR5 (Hsa)

Disease: Legionnaires' disease
A legionellosis that is characterized by severe form of infection producing pneumonia. Symptoms include fever, chills, and cough.
Identifier: DOID:10457
Synonyms: infection by Legionella pneumophilia; legionella; legionella pneumonia; Legionella pneumophila Infection; Legionella pneumophila Infections; legionnaire's disease
Parent terms: is a legionellosis; is a bacterial pneumonia
